Organism: Homo sapiens
Source: Enrichr library Rare Diseases AutoRIF ARCHS4 Predictions
Set type: genes associated with a disease
Resource: https://amp.pharm.mssm.edu/geneshot/

Genes (200):
ADA2 ADAM8 ADCY7 ADORA2A ADPRH AIF1 AMPD3 AOAH APBB1IP APOBR APOL3 ARAP1 ARHGAP27 ARHGAP30 ARHGAP4 ARHGAP45 ARHGEF1 ARID5A ARPC1B ARRB2 BCL3 C1QC CCDC88B CCR5 CD274
CD37 CD4 CD40 CD48 CD53 CD68 CD74 CH507-9B2.1 CORO1A CORO7 CSK CTSH CTSS CTSZ CYBA CYTH1 CYTH4 DENND1C DHX58 DOCK2 DOK3 DUSP2 EFHD2 EHD1 ELF4
EMILIN2 FCER1G FCGRT FERMT3 FGD2 FMNL1 FNBP1 GBP2 GMIP GPR132 GPSM3 GRK2 GRN HCK HCLS1 HLA-A HLA-B HLA-DMA HLA-DMB HLA-DPA1 HLA-DPB1 HLA-DQB1 HLA-DRA HLA-DRB1 HLA-DRB3
HLA-E ICAM1 IFI30 IFI35 IL10RA IL4R INPP5D IRF1 IRF5 IRF7 IRF8 IRF9 ISG20 ITGAX JAK3 LAP3 LAPTM5 LCP1 LCP2 LGALS9 LILRB1 LILRB2 LILRB3 LILRB4 LITAF
LSP1 LY75 LYN MAN2B1 MAP4K1 MGAT1 MOB3A MSC MX2 MYD88 MYO1G MYO9B NCF1 NCF1C NCF2 NCF4 NCKAP1L NFKB1 NFKB2 NFKBIE NINJ1 NLRC5 NOD2 NPL NRROS
OAS1 OAS2 OGFR OSCAR PARP10 PARP12 PARVG PIK3AP1 PIK3CD PIK3R5 PILRA PIM3 PLCB2 PLEK PLEKHO1 PLEKHO2 PPM1M PPP1R18 PRKCD PTK2B PTPN6 RAC2 RASAL3 RASSF5 RELB
RFTN1 RHOG RIN3 RNF19B RPS6KA1 RUNX3 SASH3 SBNO2 SH3BP1 SIGLEC1 SIGLEC9 SIPA1 SLAMF1 SLAMF7 SLC15A3 SMAP2 SOCS1 SPI1 SQOR STAT5A STAT6 STX11 STXBP2 SYK TAP1
TBXAS1 TCIRG1 TFEB TGFB1 THEMIS2 TICAM1 TMC6 TNFAIP2 TNFAIP8 TNFRSF14 TNFRSF1B TNIP1 TRAF1 TSPAN33 TYK2 TYMP TYROBP UBA7 UNC93B1 VASP VAV1 WAS WIPF1 XXBAC-BPG246D15.9 ZC3H12A

Set: Immunodeficiency with hyper IgM type 4
